Organism: Schizosaccharomyces pombe
Source: Gene Ontology annotations
Aspect: cellular component
Evidence codes: EXP inferred from experiment; IBA biological aspect of ancestor; IEA electronic annotation

Genes annotated directly (4):
- mic10: part of, EXP PMID:38692277; IEA
- mic19 (protein Mic19): part of, EXP PMID:38692277
- mic26 (protein Mic26): part of, EXP PMID:38692277; IEA; IBA
- mic60: part of, EXP PMID:38692277; IBA

GO term: MICOS complex
Mitochondrial inner membrane complex involved in maintenance of crista junctions, inner membrane architecture, and formation of contact sites to the outer membrane. In Saccharomyces cerevisiae the complex has six subunits: MIC10, MIC12, MIC19, MIC26, MIC27, and MIC60.
Identifier: GO:0061617
Synonyms: Fcj1 complex; MINOS complex; mitochondrial contact site and cristae organizing system; MitOS complex
Parent terms: is a inner mitochondrial membrane protein complex
